# superficial stratum of r7Ve

Organism: Mus musculus (genes given as human orthologs)
Source: Harmonizome dataset Allen Brain Atlas Adult Mouse Brain Tissue Gene Expression Profiles
Set type: tissue
Association: gene-tissue associations by differential expression of gene across tissues
Measurement: gene expression by in situ hybridization

High expression (249):
NRL, ASB12, ZKSCAN2, KCNJ11, MVB12B, SHC4, POLR2F, TAS2R46, ADAM32, UBE2R2, TYMS, ARHGAP29, SLCO1B3, MMP2, IDO1, SMC1A, FUCA1, RXFP4, TCIRG1, FAM161A, PLEKHN1, LRRC3C, ST13, HEPACAM2, ZNF605,
LSP1, FKBP2, ITPR2, VAMP8, PAX8, NDUFS1, C1QBP, LOC100129361, TTC9, CBLIF, TRIM72, SLC25A40, DMXL1, OCEL1, OLR1, CCDC174, ARL4C, TTC33, TRIM60, DNAJB14, MGRN1, ZNF326, SMIM19, EXOC2, LRRC52,
KCNJ1, ACBD3, CREB3L1, NCCRP1, NOD1, ZBTB49, ING1, QTRT2, LLGL1, NDUFA10, ACRBP, INSR, CORO6, CC2D1B, TIMM17A, BABAM1, PTPRC, ELMOD2, GALNT12, CCDC42, FUT9, RUVBL2, KLB, APOOL, HOXB2,
LPCAT2, POFUT4, PTGES3L, IL17D, ATG3, SALL4, RNF4, LAMA1, COL4A6, CAMTA1, RGP1, EIF2A, TCAF2, CNTD1, KCNJ13, PAX7, RAB32, FOLR1, TMEM252, DEF6, SYMPK, SIAH2, PKN3, KRT5, BRCA1,
KIF2B, MAP2K7, SMCO2, GIMAP1-GIMAP5, SDR16C5, ACOT4, SP7, TSPO, KBTBD3, ITGAX, PTRHD1, ITPKB, CACNA1S, ZNF518A, ECI2, ASPG, PROX2, HOXA5, TSEN54, TLR5, SQSTM1, FOXD2, UPP1, UQCC6, ODF1,
PKP1, FARSB, FANCM, SAXO6, SIPA1L2, PSMD7, CPEB3, TYW2, IGSF23, ZNHIT1, MRPL34, STPG3, TECRL, TRPV6, KIAA2013, PKD1L3, FES, MECR, URGCP, MTO1, IRAK1BP1, SLC60A2, PIGQ, CAPN7, ALMS1,
LAMB1, PPHLN1, HOXC4, ACAD9, DRAM2, OR51E1, PLEKHM2, SLC6A16, PITRM1, CNTNAP1, DUSP28, VDAC1, YTHDF3, HOXA2, PGP, EIF5B, SEC16B, MRPS6, LYZL6, DEPDC5, FLT4, ESS2, TMEM65, ACAA2, USP34,
RFT1, FGFR2, GHRH, ECRG4, PIGO, KCNA7, SPAG9, TRPV4, SIGLEC8, DIPK1A, GJA3, UBL3, DHRS3, ALPL, BRS3, SHLD2, ATG14, SCGB3A1, IL21R, ADAMTS3, LGALS3BP, OR51S1, B9D1, MTUS2, GSC,
TMEM169, SCRN2, AURKB, TSC1, PDLIM4, SLC25A25, RGS10, CLN8, CRYZL1, OR52J3, XPA, R3HDML, CFDP1, ZNF444, MRPL10, TRMU, TRADD, CACNA2D4, SPAG4, CTSB, PIGB, C9orf50, OOEP, SUCNR1, TMEM267,
OSM, HMX1, WTAP, FBN1, TMEM208, CST3, CMC1, COMTD1, LIN54, GPR157, GPX5, MYO5C, CPVL, B2M, GSKIP, STAB2, NFYC, CEP70, ARFGEF1, THOC7, NSD1, HSD17B7, MMRN2, ABCA7

Low expression (260):
PELI1, ENOX1, ATP11B, ARG1, FMO2, TXNDC11, OPLAH, SRPK3, LLGL2, CRY2, ARID1B, TBC1D13, SMPD4, TGFBR1, MATN4, NEDD8, CCNB1, CCNB2, BCAT2, CYP17A1, TRIP13, FERMT1, NR3C1, FGF3, QPCT,
IFT38, GPR4, MPO, PSMD3, MTMR9, LIX1, XYLT2, ROPN1L, PDILT, MIS12, OR13C8, PXK, OR2T8, DHFR, SLTM, TAF12, MAS1, IKZF4, SLC15A2, ATG13, NEK7, BACE2, CASP7, CDC42EP2, OSGEP,
MND1, DCTN6, SELENOK, LRRC3B, PLOD2, PIP5K1B, COL18A1, SSR3, DCAF12, PLPPR5, DCXR, SRPX2, ATPSCKMT, SPINK1, DYNC1LI1, ZFP42, PTGER2, P4HA1, ME2, PRR12, FERRY3, DAPK2, MTERF4, WDR5, CINP,
ACOT8, FOXD4, RGS14, PDIA2, RTN4RL1, EXOSC7, WIPF1, SPSB2, GMEB1, ADPGK, TRPS1, B3GALNT1, SLC36A2, AQP3, TWSG1, FTSJ3, PECR, CNPY4, RFC3, CBFA2T3, CRIM1, MICAL1, ADAMTS15, NCK2, ZBTB2,
UBE2A, GTF2A2, NME4, GNG4, NSF, RAMP1, PARD3, TMEM82, USP4, PTGS2, CNOT6L, DNAJA4, KCNG3, EXOC6, CD68, UBE2T, NRAP, MYOM3, PTRH2, PIK3C2G, POLR2H, MACROH2A1, GRTP1, EIF3M, KANSL1,
CLEC1B, PPRC1, AFM, MN1, SYTL4, GPX7, NSUN4, TRAFD1, FCSK, CYBB, VIPR2, HBS1L, DAB1, CDCA7, DNMT3L, EPHA7, RHOBTB2, MRPL30, RSBN1, ZNF346, EEF1B2, ADNP2, REG1A, RCHY1, FBXW4,
SETBP1, GCNT1, RNF121, GATA5, MAML3, EHD2, EFCAB5, PARP8, POGLUT2, RNASE2, KLK12, ARR3, PUSL1, TBX6, DNAJC4, CPXM2, GPS1, CNMD, AADAC, PIERCE2, OR9Q1, COMT, HSF2, CALML5, RAD54B,
FGFBP3, NEMP1, RPS21, KRAS, MACIR, TMC2, CYC1, RFLNB, LENEP, WWP2, BORCS5, DNAJB13, MIOX, TMBIM6, PRSS50, EIF2S1, ARSK, COG2, ADGRF1, CDPF1, ZMAT5, CYB561D1, TMEM185B, TECTA, APBA3,
CNKSR2, ANKMY2, UHRF1, ATAD1, SLC6A3, ANAPC4, STRC, ANGEL2, PHF14, CRIPTO, HERC1, SOX2, CCNG1, POPDC1, SPCS1, EQTN, TARS1, KRI1, PTX3, BARX2, TRIB3, SBDS, RAD54L, PM20D2, UBE2H,
IL13RA1, SDCCAG8, FYN, OR52I2, TMEM79, GPRC6A, CBX2, NR2F1, STAT5B, RSPO3, SPATA6, MYO9B, FOXA3, C14orf180, ASGR2, RNPC3, CPA5, UQCRQ, RAB24, ARRDC5, F3, SLC6A6, HSD17B10, COMMD3-BMI1, EMC3,
PLEKHA2, YIPF5, KATNAL1, EGLN2, VPS52, RTL6, MLF2, TAGAP, SHMT1, MTIF2
